Gene list: L-Alanine (HMDB00161)
Species: Homo sapiens
Database: Enrichr library HMDB Metabolites
Set type: enzymes and proteins linked to a metabolite
Resource: http://www.hmdb.ca/downloads

Genes (17):
AARS1, AARS2, AGXT, AGXT2, GPT, GPT2, KYNU, NFS1, PGLYRP1, PGLYRP2, PGLYRP3, PGLYRP4, PHYKPL, SCLY, SLC1A4, SLC38A3, SLC7A8
